protein-arginine deiminase activity
Canis lupus familiaris, Gene Ontology annotations

Catalysis of the reaction: H2O + L-arginyl-[protein] = L-citrullyl-[protein] + NH4+, resulting in citrullination of the target protein. This reaction is calcium-dependent.

Identifier: GO:0004668
Parent terms: is a hydrolase activity, acting on carbon-nitrogen (but not peptide) bonds, in linear amidines
Child terms with annotated genes: histone arginine deiminase activity (2)
Aspect: molecular function
Evidence codes: IBA biological aspect of ancestor; IEA electronic annotation

Genes annotated directly (3):
- PADI1 (peptidyl arginine deiminase 1): enables, IEA; IBA
- PADI2 (peptidyl arginine deiminase 2): enables, IEA
- PADI4 (peptidyl arginine deiminase 4): enables, IEA

Shown not to apply (1):
- PADI6 (peptidyl arginine deiminase 6): enables, IBA
